Prdm16 (PR domain containing 16)
Mus musculus, TransmiR v3, ChIP-seq

Level 1: binding at a predicted promoter (158):
mmu-let-7a-2, mmu-mir-100, mmu-mir-101c, mmu-mir-106b, mmu-mir-10a, mmu-mir-1195, mmu-mir-12180, mmu-mir-12181, mmu-mir-12183, mmu-mir-12188, mmu-mir-12190, mmu-mir-12192, mmu-mir-12194, mmu-mir-12195, mmu-mir-12196, mmu-mir-12197, mmu-mir-12198, mmu-mir-12201, mmu-mir-12204, mmu-mir-1231, mmu-mir-125b-1, mmu-mir-125b-2, mmu-mir-129-1, mmu-mir-129-2, mmu-mir-138-2,
mmu-mir-139, mmu-mir-1668, mmu-mir-188, mmu-mir-1893, mmu-mir-1936, mmu-mir-1941, mmu-mir-1942, mmu-mir-1945, mmu-mir-1947, mmu-mir-1962, mmu-mir-1966, mmu-mir-196a-1, mmu-mir-1970c, mmu-mir-199b, mmu-mir-204, mmu-mir-208b, mmu-mir-21c, mmu-mir-22, mmu-mir-25, mmu-mir-28a, mmu-mir-29a, mmu-mir-29b-1, mmu-mir-3059, mmu-mir-3064, mmu-mir-3065,
mmu-mir-3067, mmu-mir-3074-1, mmu-mir-3093, mmu-mir-30a, mmu-mir-30d, mmu-mir-3100, mmu-mir-3109, mmu-mir-3154, mmu-mir-345, mmu-mir-3471-1, mmu-mir-3473e, mmu-mir-34a, mmu-mir-350, mmu-mir-362, mmu-mir-365-2, mmu-mir-378a, mmu-mir-449a, mmu-mir-449b, mmu-mir-449c, mmu-mir-500, mmu-mir-501, mmu-mir-5103, mmu-mir-5104b, mmu-mir-5113, mmu-mir-5118,
mmu-mir-5133, mmu-mir-532, mmu-mir-5615-2, mmu-mir-5620, mmu-mir-5621, mmu-mir-5623, mmu-mir-599, mmu-mir-6236, mmu-mir-6348, mmu-mir-6367, mmu-mir-6371, mmu-mir-6374, mmu-mir-6391, mmu-mir-6394, mmu-mir-6399, mmu-mir-6406, mmu-mir-6416, mmu-mir-6420, mmu-mir-670, mmu-mir-686, mmu-mir-688, mmu-mir-6898, mmu-mir-6907, mmu-mir-6908, mmu-mir-6909,
mmu-mir-692-1, mmu-mir-6928, mmu-mir-6930, mmu-mir-6944, mmu-mir-6956, mmu-mir-6975, mmu-mir-6987, mmu-mir-6997, mmu-mir-6999, mmu-mir-7004, mmu-mir-7005, mmu-mir-7006, mmu-mir-7011, mmu-mir-7012, mmu-mir-7015, mmu-mir-7028, mmu-mir-7036b, mmu-mir-7050, mmu-mir-7051, mmu-mir-7054, mmu-mir-706, mmu-mir-7060, mmu-mir-7063, mmu-mir-7074, mmu-mir-7075,
mmu-mir-7077, mmu-mir-7078, mmu-mir-7079, mmu-mir-708, mmu-mir-7081, mmu-mir-7115, mmu-mir-7118, mmu-mir-721, mmu-mir-7212, mmu-mir-7214, mmu-mir-7226, mmu-mir-7233, mmu-mir-7235, mmu-mir-760, mmu-mir-7650, mmu-mir-7655, mmu-mir-7656, mmu-mir-7660, mmu-mir-7666, mmu-mir-7670, mmu-mir-7681, mmu-mir-7687, mmu-mir-7688, mmu-mir-8094, mmu-mir-8095,
mmu-mir-8097, mmu-mir-8105, mmu-mir-8108, mmu-mir-8115, mmu-mir-8120, mmu-mir-875, mmu-mir-9-1, mmu-mir-93

Level 2: binding at a promoter supported by high-throughput data (66):
- mmu-let-7e
- mmu-mir-107
- mmu-mir-1192
- mmu-mir-125a
- mmu-mir-1306
- mmu-mir-143
- mmu-mir-145a
- mmu-mir-146b
- mmu-mir-148b
- mmu-mir-182
- mmu-mir-183
- mmu-mir-1903
- mmu-mir-1907
- mmu-mir-190a
- mmu-mir-1956
- mmu-mir-1964
- mmu-mir-1981
- mmu-mir-1983
- mmu-mir-199a-1
- mmu-mir-199a-2
- mmu-mir-1b
- mmu-mir-214
- mmu-mir-219b
- mmu-mir-21a
- mmu-mir-221
- mmu-mir-222
- mmu-mir-3057
- mmu-mir-3058
- mmu-mir-3076
- mmu-mir-30c-1
- mmu-mir-30e
- mmu-mir-3103
- mmu-mir-3618
- mmu-mir-5104
- mmu-mir-5114
- mmu-mir-5123
- mmu-mir-5124a
- mmu-mir-5129
- mmu-mir-5130
- mmu-mir-5134
- mmu-mir-5624
- mmu-mir-6407
- mmu-mir-6539
- mmu-mir-664
- mmu-mir-6896
- mmu-mir-6913
- mmu-mir-6949
- mmu-mir-6958
- mmu-mir-6964
- mmu-mir-6965
- mmu-mir-6972
- mmu-mir-6990
- mmu-mir-6994
- mmu-mir-6998
- mmu-mir-7014
- mmu-mir-7019
- mmu-mir-7021
- mmu-mir-7026
- mmu-mir-7046
- mmu-mir-7052
- mmu-mir-7061
- mmu-mir-7225
- mmu-mir-7237
- mmu-mir-763
- mmu-mir-96
- mmu-mir-99b
